hydrolase activity, acting on acid anhydrides, in phosphorus-containing anhydrides
Escherichia coli K-12, Gene Ontology annotations

Catalysis of the hydrolysis of any acid anhydride which contains phosphorus.

Identifier: GO:0016818
Parent terms: is a hydrolase activity, acting on acid anhydrides
Child terms with annotated genes: pyrophosphatase activity (213)
Aspect: molecular function
Evidence codes: IBA biological aspect of ancestor; IDA direct assay; IEA electronic annotation

Genes annotated directly (4):
- nudI (pyrimidine deoxynucleotide diphosphatase NudI): enables, IEA; IBA
- nudL (putative NUDIX hydrolase with low 3-phosphohydroxypyruvate phosphatase activity): enables, IDA PMID:21119630; IEA; IBA
- rppH (RNA pyrophosphohydrolase): enables, IDA PMID:18202662; IDA PMID:28673541; IEA
- yfcD (putative Nudix hydrolase YfcD): enables, IDA PMID:31173659; IBA

Genes annotated directly: enables, IEA (6):
nudK, yoaA, dinG, cof, nudF, lhr

Further genes annotated to more specific terms (204):
afuC, alsA, apaH, appA, araG, argK, artP, bacA, bipA, btuD, ccmA, cdh, clpA, ClpB95, clpX, CopA(Z), cydC, cydD, cysA, cysN, dbpA, ddpD, ddpF, deaD, der,
dgt, dnaA, dnaB, dnaC, dnaK, DnaX-gamma, dppD, dppF, dut, era, ettA, fecE, fepC, fetA, ffh, fhuC, fliI, ftsE, ftsH, ftsK, ftsY, ftsZ, fusA, glnQ, gltL,
gpp, groL, gsiA, gspA, gspE, helD, hflX, hisI, hisP, hofB, hrpA, hrpB, hscA, hscC, hslU, htpG, hypB, hypD, IF-2, kdpB, lepA, livF, livG, lolD, lon,
lptB, lpxH, lpxT, lsrA, macB, malK, mazG, mcrB, McrB-S, mdlA, mdlB, metN, mfd, mglA, mgtA, minD, mlaF, mnmE, modC, modF, mrp, msbA, mukB, mutL, mutS,
mutT, nfrB, nikD, nikE, nudB, nudC, nudE, nudG, nudJ, obgE, oppD, oppF, pgpB, phnC, phnK, phnL, potA, potG, ppa, pphA, pphB, ppx, prfC, priA, proV,
pstB, purD, purL, radD, rapA, rarA, ravA, rbbA, rbsA, rdcA, rdgB, recB, recD, recG, recQ, rep, rhlB, rhlE, rplJ, rplL, rsgA, ruvB, sapD, sapF, sbcC,
secA, selB, srmB, ssuB, sufC, tauB, tcyN, thiQ, tsaE, tufA, tufB, ugpC, umpG, ushA, uup, uvrA, uvrB, uvrD, wzc, xylG, yadG, yaeI, ybbA, ybhF, ybiT,
ybjG, ycaO, yccX, yceF, ychF, ycjX, ydcT, yddA, yegD, yehL, yehX, yeiR, yejF, yggR, ygiF, ygjP, yhdE, yhdZ, yheS, yigZ, yjiA, yjjX, ynjD, yojI, yphE,
ytfR, zapE, zntA, znuC
